LRRC41 (Homo sapiens): relations recorded in curated interaction databases

LRRC41 interacts with AKAP1 (BioGRID) [PMID 34079125]; APEX1 (BioGRID) [PMID 28986522]; ARHGAP24 (BioGRID) [PMID 36168627]; BARD1 (BioGRID) [PMID 22990118]; BPNT1 (BioGRID) [PMID 33961781]; BRD1 (BioGRID) [PMID 31753913]; C9orf78 (BioGRID) [PMID 35241646]; CCND1 (BioGRID) [PMID 33854235]; CCNF (BioGRID) [PMID 36114006]; CENPA (BioGRID) [PMID 34079125]; CIC (BioGRID) [PMID 29844126]; CLEC16A (BioGRID) [PMID 36538041]; COIL (BioGRID) [PMID 34079125]; COX4I2 (BioGRID) [PMID 33961781]; CPSF3 (IntAct/BioGRID) [PMID 26496610]; CUL3 (BioGRID) [PMID 35563538]; CUL5 (IntAct/BioGRID) [PMID 21145461, 28514442, 31253590, 33961781]; CYSRT1 (IntAct/BioGRID) [PMID 32296183]; DCUN1D1 (IntAct/BioGRID) [PMID 21145461]; DDI2 (IntAct/BioGRID) [PMID 30021884]; DDRGK1 (BioGRID) [PMID 32807901]; DERL1 (BioGRID) [PMID 34079125]; DPYSL5 (BioGRID) [PMID 33961781]; DRG1 (IntAct/BioGRID) [PMID 26186194, 28514442, 33957083, 33961781]; EEF1AKMT3 (BioGRID) [PMID 33961781].
LRRC41 interacts with EGLN3 (BioGRID) [PMID 26972000]; ELOB (BioGRID) [PMID 18187417, 31253590]; ELOC (BioGRID) [PMID 18187417]; ERCC3 (IntAct/BioGRID) [PMID 28514442, 33961781]; ESR2 (BioGRID) [PMID 29509190]; EXOC8 (IntAct/BioGRID) [PMID 28514442, 33961781]; FBL (BioGRID) [PMID 26186194]; FHL5 (IntAct/BioGRID) [PMID 32296183]; FLYWCH2 (BioGRID) [PMID 33961781]; GPR17 (BioGRID) [PMID 33961781]; H2BC10 (BioGRID) [PMID 34079125]; H2BC4 (BioGRID) [PMID 34079125]; H2BC6 (BioGRID) [PMID 34079125]; H2BC7 (BioGRID) [PMID 34079125]; H2BC8 (BioGRID) [PMID 34079125]; H3-3A (BioGRID) [PMID 36089195]; H3-3B (BioGRID) [PMID 36089195]; H3C1 (BioGRID) [PMID 36089195]; H3C10 (BioGRID) [PMID 36089195]; H3C11 (BioGRID) [PMID 36089195]; H3C12 (BioGRID) [PMID 36089195]; H3C2 (BioGRID) [PMID 36089195]; H3C3 (BioGRID) [PMID 36089195]; H3C4 (BioGRID) [PMID 36089195]; H3C6 (BioGRID) [PMID 36089195].
LRRC41 interacts with H3C7 (BioGRID) [PMID 36089195]; H3C8 (BioGRID) [PMID 36089195]; HNRNPL (BioGRID) [PMID 28611215]; ITLN1 (BioGRID) [PMID 33961781]; KRT31 (IntAct/BioGRID) [PMID 32296183]; KRT34 (IntAct/BioGRID) [PMID 32296183]; KRTAP3-1 (IntAct/BioGRID) [PMID 32296183]; KRTAP6-2 (IntAct/BioGRID) [PMID 32296183]; LCN8 (BioGRID) [PMID 33961781]; LDLRAD1 (BioGRID) [PMID 33961781]; LIPH (IntAct/BioGRID) [PMID 26186194, 28514442, 33961781]; LMNB1 (BioGRID) [PMID 34079125]; MAST1 (IntAct/BioGRID) [PMID 32707033]; MYO9B (IntAct/BioGRID) [PMID 16169070]; NDOR1 (BioGRID) [PMID 33961781]; NR3C1 (BioGRID) [PMID 31182584]; NSMCE1 (BioGRID) [PMID 33961781]; NTRK1 (BioGRID) [PMID 25921289]; NXF1 (BioGRID) [PMID 22658674]; PLEKHA4 (BioGRID) [PMID 31091453]; POU5F1 (BioGRID) [PMID 26687479]; PPP3CC (IntAct/BioGRID) [PMID 26186194, 28514442, 33961781]; RBPMS (IntAct/BioGRID) [PMID 16189514]; RECQL4 (BioGRID) [PMID 29229926]; RIPK4 (IntAct/BioGRID) [PMID 26972000].
LRRC41 interacts with RNF7 (BioGRID) [PMID 33961781]; S100A2 (BioGRID) [PMID 33961781]; SMUG1 (IntAct) [PMID 32296183]; SOCS1 (BioGRID) [PMID 29991678]; SPCS3 (BioGRID) [PMID 33961781]; SUGT1 (BioGRID) [PMID 33961781]; TEAD2 (IntAct/BioGRID) [PMID 25609649]; TIPARP (BioGRID) [PMID 35439318]; TRIM25 (BioGRID) [PMID 29117863]; TRIM67 (BioGRID) [PMID 36215168]; UNC5CL (IntAct/BioGRID) [PMID 28514442, 33961781]; ZNF330 (BioGRID) [PMID 34079125]; ZRANB1 (BioGRID) [PMID 33853758, 35944360].